L-tyrosine binding
Saccharomyces cerevisiae S288C, Gene Ontology annotations

Binding to L-tyrosine, 2-amino-3-(4-hydroxyphenyl)propanoic acid.

Identifier: GO:0072545
Synonyms: L-Tyr binding
Parent terms: is a amino acid binding; is a carboxylic acid binding; is a cation binding
Aspect: molecular function
Evidence codes: IDA direct assay

Genes annotated directly (1):
- ARO7 (chorismate mutase ARO7): enables, IDA PMID:31498992
